Organism: Danio rerio
Source: FishEnrichr library GO Biological Process GeneRIF Predicted zscore
Set type: genes predicted for the term from their co-expression with genes already linked to it

Genes (90):
tnnt3a rasl11b otpb otx2b shox foxe3 vsx2 sox2 nr2f2 camk1db fgfr3 wnt2 mkxa fezf2 lhx5 vsx1 epha4a ascl1a tbx2a bmp3 gbx2 otpa cyp26b1 tardbp lmx1ba
isl2a cdh2 col2a1a nkx6-1 fgfr2 olig4 s1pr1 pax6b cdon col4a6 gsk3ba cacna1aa meis1b entpd5a evx2 ngs col4a5 dld her12 tfap2a her8a cct2 nog1 en2a six7
hmx1 ntn1b fus rps19 nkx6-2 ihhb dbx1b nanos1 fzd8a ewsr1a pax6a nr2f1a egf slc1a2b crabp2a arxa dla ascl1b six3b fabp7a rax irx4a vax1 sfrp5 mab21l1
sp9 tox shhb fzd7a shox2 isl1a cdkn1ca mdka ptmab gli2a sparc pitx3 neurog1 notch3 col9a1b

Gene list: zona limitans intrathalamica formation (GO:0022006)
